# adenylate cyclase-activating G protein-coupled receptor signaling pathway

Organism: Mus musculus
Source: Gene Ontology annotations
Aspect: biological process
Evidence codes: IBA biological aspect of ancestor; IDA direct assay; IEA electronic annotation; IGI genetic interaction; IMP mutant phenotype; ISO sequence orthology; ISS sequence or structural similarity; NAS non-traceable author statement; TAS traceable author statement

A G protein-coupled receptor signaling pathway in which the signal is transmitted via the activation of adenylyl cyclase activity which results in an increase in the intracellular concentration of cyclic AMP (cAMP). This pathway is negatively regulated by phosphodiesterase, which cleaves cAMP and terminates the signaling.

Genes annotated directly (102):
- Adcy1 (adenylate cyclase 1): involved in, ISS; IBA
- Adcy2 (adenylate cyclase 2): involved in, ISS; IBA; ISO
- Adcy3 (adenylate cyclase 3): involved in, IMP PMID:11055432; IMP PMID:40472089; IBA; IEA; 1 more
- Adcy5 (adenylate cyclase 5): acts upstream of or within, IGI with Adora2a (occurs in corpus striatum) PMID:12223546 | involved in, ISS; IBA; ISO; IEA
- Adcy6 (adenylate cyclase 6): involved in, IMP PMID:20466003; IBA; ISO
- Adcy7 (adenylate cyclase 7): involved in, IBA; ISO; IEA
- Adcy8 (adenylate cyclase 8): involved in, IMP PMID:25403481; IDA PMID:9075801; IBA; ISO; 2 more
- Adcy9 (adenylate cyclase 9): acts upstream of or within, IDA PMID:8662814 | involved in, ISS; IBA; IEA; ISO
- Adcyap1 (adenylate cyclase activating polypeptide 1): acts upstream of or within, ISO | involved in, IDA PMID:9603988; ISO; IEA
- Adcyap1r1 (adenylate cyclase activating polypeptide 1 receptor 1): acts upstream of or within, ISO | involved in, ISS; ISO
- Adgrd1 (adhesion G protein-coupled receptor D1): acts upstream of or within, ISO | involved in, ISS; IBA; ISO
- Adgrf1 (adhesion G protein-coupled receptor F1): acts upstream of or within, IDA PMID:27759003; IMP PMID:27759003; ISO | involved in, IBA; IEA; ISO
- Adgrg2 (adhesion G protein-coupled receptor G2): acts upstream of or within, ISO | involved in, IDA PMID:35418677; IDA PMID:35982227; ISO
- Adgrg5 (adhesion G protein-coupled receptor G5): involved in, IDA PMID:22575658; IEA; ISO
- Adgrg6 (adhesion G protein-coupled receptor G6): involved in, IMP PMID:27501152; IBA
- Adgrl3 (adhesion G protein-coupled receptor L3): involved in, IDA PMID:38233523
- Adissp (adipose secreted signaling protein): involved in, IDA PMID:36496438
- Adm (adrenomedullin): acts upstream of or within, ISO | involved in, IBA; IEA; ISO
- Adm2 (adrenomedullin 2): acts upstream of or within, ISO | involved in, IBA; ISO; IEA
- Adora2a (adenosine A2a receptor): acts upstream of or within, IMP (occurs in immature alpha-beta T cell) PMID:10845921; IDA PMID:10934242; IDA (occurs in corpus striatum) PMID:12223546; IGI with Adcy5 (occurs in corpus striatum) PMID:12223546; 2 more | involved in, IBA; ISO; IEA
- Adora2b (adenosine A2b receptor): acts upstream of or within, IMP (occurs in fibroblast) PMID:16841096; IMP (occurs in smooth muscle tissue) PMID:18340377; IMP (occurs in corpus cavernosum of penis) PMID:18340377 | involved in, IBA
- Adrb1 (adrenergic receptor, beta 1): acts upstream of or within, IMP (occurs in heart) PMID:8693001 | involved in, IEA
- Adrb2 (adrenergic receptor, beta 2): acts upstream of or within, IDA (occurs in lung) PMID:11557593; IMP (occurs in osteoblast; occurs in bone) PMID:15724149; IDA PMID:2834198 | involved in, IEA; ISO
- Adrb3 (adrenergic receptor, beta 3): acts upstream of or within, IDA (occurs in brown adipocyte) PMID:7738011 | involved in, IEA; ISO
- Agt (angiotensinogen): involved in, IDA (part of angiotensin-mediated vasodilation involved in regulation of systemic arterial blood pressure) PMID:27217404; IDA (part of positive regulation of insulin secretion involved in cellular response to glucose stimulus) PMID:28559246
- Avp (arginine vasopressin): acts upstream of or within, ISO
- Avpr2 (arginine vasopressin receptor 2): acts upstream of or within, ISO | involved in, ISS; IEA; ISO
- Calca (calcitonin/calcitonin-related polypeptide, alpha): acts upstream of or within, IGI with Calcrl PMID:8582325 | involved in, IBA; ISO
- Calcb (calcitonin-related polypeptide, beta): acts upstream of or within, ISO | involved in, IBA
- Calcr (calcitonin receptor): acts upstream of or within, IDA PMID:7988453; ISO | involved in, IBA; IEA; ISO
- Calcrl (calcitonin receptor-like): acts upstream of or within, IMP PMID:8582325; ISO | involved in, NAS PMID:21649645; IBA; IEA; ISO
- Crhr1 (corticotropin releasing hormone receptor 1): involved in, IMP PMID:9620773; IMP PMID:9655498; IBA; ISO; 1 more
- Drd5 (dopamine receptor D5): acts upstream of or within, IDA PMID:15598876; ISO | involved in, IEA; ISO
- Ffar4 (free fatty acid receptor 4): involved in, IDA PMID:31761534
- Fshr (follicle stimulating hormone receptor): involved in, IBA; ISO; IEA
- Gcg (glucagon): involved in, IDA PMID:18987435; IDA PMID:19915011
- Gcgr (glucagon receptor): involved in, ISS; IBA; ISO; IEA
- Ghrh (growth hormone releasing hormone): acts upstream of or within, IDA PMID:10537133; IGI with Ghrhr PMID:1334535; IGI with Ghrhr PMID:8391647; IGI with Ghrhr PMID:8395283; 1 more | involved in, IMP PMID:11773624; ISO; IEA
- Ghrhr (growth hormone releasing hormone receptor): acts upstream of or within, IMP PMID:10537133; IGI with Ghrh PMID:1334535; IMP (occurs in somatotropin secreting cell; occurs in adenohypophysis pars anterior) PMID:3008329; IGI with Ghrh PMID:8391647; 1 more | involved in, IBA; IEA; ISO
- Gip (gastric inhibitory polypeptide): involved in, IDA PMID:20138041; IGI with Gcg PMID:33196462; IDA PMID:9075801; IEA; 1 more
- Gipr (gastric inhibitory polypeptide receptor): involved in, IGI with Gcg PMID:15111503; IMP PMID:23099862; IEA; ISO; 1 more
- Glp1r (glucagon-like peptide 1 receptor): involved in, IGI with Gip PMID:15111503; IDA PMID:25830090; ISS; IBA; 2 more
- Gna13 (guanine nucleotide binding protein, alpha 13): acts upstream of or within, IGI with Adcy7 PMID:18541530 | involved in, IBA
- Gnal (guanine nucleotide binding protein, alpha stimulating, olfactory type): acts upstream of or within, IDA PMID:2499043
- Gnaq (guanine nucleotide binding protein, alpha q polypeptide): acts upstream of or within, IDA PMID:10481072 | involved in, IBA
- Gnas (GNAS complex locus): acts upstream of or within, IDA PMID:2499043; IMP PMID:2826231; IMP PMID:3092218; IMP PMID:9322912; 1 more | involved in, IDA PMID:17971513; IGI with Kcnj11 PMID:33196462; IGI with Gcg PMID:33196462; IMP PMID:34091063; 2 more
- Gper1 (G protein-coupled estrogen receptor 1): involved in, IDA PMID:21149639; ISS; IEA; ISO
- Gpr119 (G-protein coupled receptor 119): involved in, IEA; IBA
- Gpr161 (G protein-coupled receptor 161): involved in, IDA PMID:23332756; IMP PMID:34346313; IDA PMID:40737401; IBA; 2 more
- Gpr174 (G protein-coupled receptor 174): acts upstream of or within, ISO
- Gpr18 (G protein-coupled receptor 18): acts upstream of or within, ISO
- Gpr26 (G protein-coupled receptor 26): involved in, ISS; IBA; IEA; ISO
- Gpr4 (G protein-coupled receptor 4): acts upstream of or within, ISO | involved in, IMP PMID:20798260; IDA PMID:39753131; ISS; IBA; 2 more
- Gpr62 (G protein-coupled receptor 62): involved in, IDA PMID:28912303; IEA
- Gpr65 (G-protein coupled receptor 65): acts upstream of or within, ISO | involved in, ISS; IBA; ISO
- Gprc6a (G protein-coupled receptor, family C, group 6, member A): involved in, IMP (part of positive regulation of insulin secretion involved in cellular response to glucose stimulus) PMID:28559246
- Htr5a (5-hydroxytryptamine (serotonin) receptor 5A): acts upstream of or within, IDA PMID:11406289
- Iapp (islet amyloid polypeptide): acts upstream of or within, ISO | involved in, ISO
- Lhcgr (luteinizing hormone/choriogonadotropin receptor): involved in, IDA PMID:10493819; IBA
- Mas1 (MAS1 proto-oncogene, G protein-coupled receptor): involved in, IMP (part of angiotensin-mediated vasodilation involved in regulation of systemic arterial blood pressure) PMID:27217404
- Mrgprd (MAS-related GPR, member D): involved in, IMP (part of angiotensin-mediated vasodilation involved in regulation of systemic arterial blood pressure) PMID:27217404; IEA
- Mrgprg (MAS-related GPR, member G): involved in, IEA
- Opn4 (opsin 4 (melanopsin)): involved in, IDA PMID:35274137; IEA; ISO
- Or1a1 (olfactory receptor family 1 subfamily A member 1): involved in, ISS
- Or1a1b (olfactory receptor family 1 subfamily A member 1B): involved in, IDA PMID:15598656
- Or4m1 (olfactory receptor family 4 subfamily M member 1): involved in, IMP PMID:31230984
- Or6a2 (olfactory receptor family 6 subfamily A member 2): involved in, IDA PMID:35025664; IEA; ISO
- Pf4 (platelet factor 4): involved in, ISS
- Prkaca (protein kinase, cAMP dependent, catalytic, alpha): involved in, IMP PMID:18040047; IDA PMID:23349500; IDA PMID:25475437; IMP PMID:30301245; 2 more
- Prkar1a (protein kinase, cAMP dependent regulatory, type I, alpha): involved in, IMP PMID:21356520; IMP PMID:9075801; IBA
- Ptger2 (prostaglandin E receptor 2 (subtype EP2)): acts upstream of or within, ISO | involved in, IDA PMID:18403039; IBA; IEA; ISO
- Ptger4 (prostaglandin E receptor 4 (subtype EP4)): acts upstream of or within, TAS PMID:10749873; ISO | involved in, IBA; ISO
- Ptgir (prostaglandin I receptor (IP)): involved in, IMP (occurs in smooth muscle cell of the pulmonary artery) PMID:20622039; IBA; IEA; ISO
- Pth (parathyroid hormone): acts upstream of or within, IDA (occurs in T cell) PMID:19723499; ISO; ISO PMID:9008714 | involved in, IBA; ISO
- Pth1r (parathyroid hormone 1 receptor): acts upstream of or within, IMP (occurs in cranium) PMID:9832460; ISO | involved in, ISS; IBA; ISO; IEA
- Pthlh (parathyroid hormone-like peptide): acts upstream of or within, ISO | involved in, IBA; ISO
- Ramp1 (receptor (calcitonin) activity modifying protein 1): acts upstream of or within, ISO | involved in, ISO
- Ramp2 (receptor (calcitonin) activity modifying protein 2): acts upstream of or within, ISO | involved in, ISO
- Ramp3 (receptor (calcitonin) activity modifying protein 3): acts upstream of or within, ISO | involved in, IEA; ISO
- Rap1a (Rap1a member of RAS oncogene family): involved in, IGI with Rap1a (positively regulates insulin secretion) PMID:18040047
- Rap1b (RAS related protein 1b): involved in, IGI with Rap1a (positively regulates insulin secretion) PMID:18040047
- Rapgef4 (Rap guanine nucleotide exchange factor (GEF) 4): acts upstream of or within, IDA PMID:11598134; IDA PMID:12401793 | involved in, IDA PMID:11056535; IMP PMID:11598134; IMP (positively regulates insulin secretion) PMID:18040047
- Rxfp1 (relaxin/insulin-like family peptide receptor 1): involved in, IBA; ISO
- Rxfp2 (relaxin/insulin-like family peptide receptor 2): acts upstream of or within, IMP PMID:12217959 | involved in, IBA
- S1pr4 (sphingosine-1-phosphate receptor 4): acts upstream of or within, IDA PMID:11443127 | involved in, IBA
- Sct (secretin): acts upstream of or within, ISO | involved in, IDA PMID:30449620; IEA; ISO
- Sctr (secretin receptor): acts upstream of or within, ISO | involved in, IDA PMID:30449620; ISO
- Taar1 (trace amine-associated receptor 1): acts upstream of or within, ISO | involved in, IDA PMID:37935376; IDA PMID:37963465; IEA; ISO
- Taar5 (trace amine-associated receptor 5): involved in, IDA PMID:37225986; IEA; ISO
- Taar6 (trace amine-associated receptor 6): involved in, IDA PMID:37225986
- Taar7d (trace amine-associated receptor 7D): involved in, IDA PMID:37225986
- Taar9 (trace amine-associated receptor 9): involved in, IDA PMID:37225986
- Tacr1 (tachykinin receptor 1): involved in, ISS; ISO; IEA
- Tacr2 (tachykinin receptor 2): involved in, ISS; ISO; IEA
- Tacr3 (tachykinin receptor 3): involved in, ISS; ISO; IEA
- Tcp11 (t-complex protein 11): involved in, IMP PMID:9820206
- Tshr (thyroid stimulating hormone receptor): acts upstream of or within, IDA PMID:11440271 | involved in, ISS; IBA; IEA; ISO
- Ucn2 (urocortin 2): involved in, IBA; ISO
- Ucn3 (urocortin 3): acts upstream of or within, IDA PMID:11416224 | involved in, IBA; ISO
- Vip (vasoactive intestinal polypeptide): acts upstream of or within, ISO | involved in, IDA PMID:9603988; ISO; IEA
- Vipr1 (vasoactive intestinal peptide receptor 1): acts upstream of or within, ISO | involved in, ISS; IEA; ISO
- Vipr2 (vasoactive intestinal peptide receptor 2): acts upstream of or within, ISO | involved in, ISS; IEA; ISO

Genes annotated directly: involved in, IBA (28):
Adcy4 Adgrf2 Adgrf3 Adgrf4 Adgrf5 Cnr1 Cnr2 Gpr12 Gpr157 Gpr3 Gpr6 Lpar1 Lpar2 Lpar3 Prkacb Prkar1b Prkar2a Prkar2b Prkx Ptger1 Ptger3 Ptgfr S1pr1 S1pr2 S1pr3
S1pr5 Tbxa2r Tmem116

Genes annotated directly: involved in, IEA; ISO (8):
- Abca1 (ATP-binding cassette, sub-family A member 1)
- Adgrg4 (adhesion G protein-coupled receptor G4)
- Dgkq (diacylglycerol kinase, theta)
- Drd1 (dopamine receptor D1)
- Gpha2 (glycoprotein hormone alpha 2)
- Gphb5 (glycoprotein hormone beta 5)
- Mrgpre (MAS-related GPR, member E)
- Trh (thyrotropin releasing hormone)

Genes annotated directly: involved in, ISO; IEA (5):
- Galr2 (galanin receptor 2)
- Galr1 (galanin receptor 1)
- Gnai2 (G protein subunit alpha i2)
- Htr4 (5 hydroxytryptamine (serotonin) receptor 4)
- Rit2 (Ras-like without CAAX 2)

Genes annotated directly: involved in, ISO (7):
Pomc, Cxcr3, App, Fbn1, Crhr2, Tac1, Tac2

Genes annotated directly: involved in, ISS; IEA; ISO (4):
Or51e2 Gpr68 Cxcl10 Cxcl9

Genes annotated directly: involved in, IBA; IEA; ISO (6):
Gal, Mc1r, Mc2r, Mc3r, Mc4r, Mc5r

Complexes and other annotated entities (2):
- Adrenomedullin receptor AM2 complex: involved in, NAS PMID:21649645
- Adrenomedullin receptor AM1 complex: involved in, NAS PMID:21649645

Further genes annotated to more specific terms (31):
- Mrgpra1 (MAS-related GPR, member A1)
- Gpbar1 (G protein-coupled bile acid receptor 1)
- Gpr61 (G protein-coupled receptor 61)
- Mrgpra8 (MAS-related GPR, member A8)
- Plcb3 (phospholipase C, beta 3)
- Adra1d (adrenergic receptor, alpha 1d)
- Mrgpra2a (MAS-related GPR, member A2A)
- Htr7 (5-hydroxytryptamine (serotonin) receptor 7)
- Mrgpra4 (MAS-related GPR, member A4)
- Adra2a (adrenergic receptor, alpha 2a)
- Mrgpra7 (MAS-related GPR, member A7)
- Gpr101 (G protein-coupled receptor 101)
- Casr (calcium-sensing receptor)
- Drd3 (dopamine receptor D3)
- Pln (phospholamban)
- Nherf1 (NHERF family PDZ scaffold protein 1)
- Mrgpra2b (MAS-related GPR, member A2B)
- Mrgprx2 (MAS-related GPR, member X2)
- Mrgpra6 (MAS-related GPR, member A6)
- Oprm1 (opioid receptor, mu 1)
- Mrgprb4 (MAS-related GPR, member B4)
- Adra1b (adrenergic receptor, alpha 1b)
- Mrgprb8 (MAS-related GPR, member B8)
- Rapgef2 (Rap guanine nucleotide exchange factor (GEF) 2)
- Mrgpra9 (MAS-related GPR, member A9)
- Mrgpra3 (MAS-related GPR, member A3)
- Mrgprx1 (MAS-related GPR, member X1)
- Gm527 (predicted gene 527)
- Htr6 (5-hydroxytryptamine (serotonin) receptor 6)
- Mrgpra5 (MAS-related GPR, member A5)
- Adra1a (adrenergic receptor, alpha 1a)

Identifier: GO:0007189
Synonyms: adenylate cyclase-activating GPCR signaling pathway; G protein signaling, adenylate cyclase activating pathway; G protein signaling, adenylyl cyclase activating pathway; G protein signalling, adenylate cyclase activating pathway; G protein signalling, adenylyl cyclase activating pathway; G-protein signaling, adenylate cyclase activating pathway
Parent terms: is a adenylate cyclase-modulating G protein-coupled receptor signaling pathway
Child terms with annotated genes: adenylate cyclase-activating dopamine receptor signaling pathway (12); adenylate cyclase-activating serotonin receptor signaling pathway (5); ligand-independent adenylate cyclase-activating G protein-coupled receptor signaling pathway (2); adenylate cyclase-activating G protein-coupled bile acid receptor signaling pathway (17); adenylate cyclase-activating adrenergic receptor signaling pathway (13); adenylate cyclase-activating G protein-coupled cAMP receptor signaling pathway (4)
